# Mitochondrial Gene Expression(Mus musculus)

Organism: Mus musculus (genes given as human orthologs)
Source: Harmonizome dataset WikiPathways Pathways
Set type: pathway

Genes (18):
- CAMK4 (calcium/calmodulin dependent protein kinase IV)
- CREB1 (cAMP responsive element binding protein 1)
- GABPA (GA binding protein transcription factor subunit alpha)
- GABPB2 (GA binding protein transcription factor subunit beta 2)
- HCFC1 (host cell factor C1)
- MTERF1 (mitochondrial transcription termination factor 1)
- MTERF3 (mitochondrial transcription termination factor 3)
- MYEF2 (myelin expression factor 2)
- NRF1 (nuclear respiratory factor 1)
- POLRMT (RNA polymerase mitochondrial)
- PPARGC1A (PPARG coactivator 1 alpha)
- PPARGC1B (PPARG coactivator 1 beta)
- PPP3CA (protein phosphatase 3 catalytic subunit alpha)
- PPRC1 (PPARG related coactivator 1)
- SP1 (Sp1 transcription factor)
- TFAM (transcription factor A, mitochondrial)
- TFB1M (transcription factor B1, mitochondrial)
- TFB2M (transcription factor B2, mitochondrial)

Link: http://www.wikipathways.org/instance/WP1263_r71748
